Organism: Caenorhabditis elegans
Source: GTRD 18.06
Method: at least one ChIP-seq meta-cluster of the factor in the promoter, -1000 to +100 bp from the transcription start site

Bound genes (619):
21ur-10433, 21ur-10547, 21ur-10890, 21ur-10927, 21ur-11550, 21ur-11631, 21ur-12119, 21ur-1261, 21ur-13616, 21ur-13751, 21ur-14027, 21ur-14492, 21ur-14662, 21ur-14983, 21ur-15210, 21ur-15264, 21ur-1645, 21ur-2361, 21ur-2365, 21ur-2852, 21ur-3824, 21ur-3995, 21ur-4225, 21ur-6084, 21ur-6345,
21ur-7872, 21ur-8623, 21ur-8889, 21ur-9015, 21ur-9369, 21ur-944, 21ur-9985, acs-19, acy-1, AH9.7, ahcy-1, ain-1, aka-1, alg-5, apa-2, apb-1, aps-3, atf-6, attf-2, B0035.19, B0244.14, B0250.15, B0250.19, B0334.12, B0393.12,
B0412.6, B0412.7, bath-36, bop-1, brc-1, C01B10.48, C04A11.t1, C05B5.4, C06A1.9, C06A6.4, C08F8.15, C09H10.11, C09H10.13, C14E2.5, C14F11.14, C16A3.11, C16A3.15, C17C3.22, C17C3.23, C17H12.2, C18A11.13, C18A11.t1, C18A11.t2, C18B12.4, C18B12.9,
C18D1.21, C24G6.10, C24G6.12, C26C6.12, C26F1.13, C26F1.14, C26F1.3, C29F7.t1, C29F7.t2, C30C11.14, C34C12.8, C37A2.8, C42D8.14, C42D8.t1, C46C2.8, C47E8.4, C51F7.3, C51F7.4, C52E4.14, C52E4.8, C53C7.t1, C53C7.t2, C56C10.14, C56C10.15, calf-1,
cbp-1, ccar-1, cdc-48.1, cdk-5, cebp-1, ceh-39, chd-7, clsp-1, cnnm-2, col-103, col-171, coq-3, cox-5A, cox-5B, cox-6A, cox-6B, ctf-4, cyc-2.1, cyn-7, D1007.20, D1007.22, D1046.11, D1046.6, D1046.t1, dad-1,
dhhc-9, din-1, dld-1, dnj-11, dnj-13, dnj-19, dot-1.1, dpy-23, drr-2, dsh-2, E02D9.1, eef-1A.1, eef-1G, eef-2, eel-1, eelo-2, egg-5, egl-30, eif-3.B, eif-6, ekl-4, elpc-1, epc-1, epg-9, F02D10.11,
F02D10.12, F02D10.14, F02D10.t2, F07F6.2, F07H5.13, F09C8.2, F09E5.9, F09G2.14, F09G2.2, F11A1.t2, F11A6.13, F11A6.14, F11A6.4, F11A6.7, F11A6.9, F12F6.13, F12F6.14, F13C5.2, F13D11.13, F13D11.9, F13G3.10, F15G9.8, F15G9.t1, F15G9.t2, F17C11.15,
F17C8.10, F17H10.8, F17H10.t1, F26E4.14, F26E4.16, F26F4.14, F29G6.1, F30H5.4, F31F7.5, F31F7.6, F32D8.13, F36A2.7, F36A2.9, F36H1.17, F38A5.2, F38E11.10, F38E11.14, F38E11.9, F38E9.8, F38G1.t2, F39F10.5, F41D9.t3, F42C5.14, F42C5.16, F44B9.11,
F44E5.4, F44E5.5, F44E7.17, F44E7.4, F46F2.12, F46G11.11, F46G11.19, F46G11.t1, F46G11.t2, F47F6.13, F47F6.15, F47G6.t1, F48A11.4, F52D10.12, F52D10.7, F52D2.7, F53G12.12, F53G12.16, F54C9.12, F54C9.14, F54D5.18, F54D5.22, F54D5.9, F54D8.7, F54E7.10,
F54E7.11, F55A11.1, F55G7.1, F55G7.6, F55G7.t2, F56C3.t1, F56F3.10, F56F3.11, F56F3.t1, F57B10.17, F57G12.1, F57G12.6, F58A3.6, F58D5.t1, F58G1.11, F59C12.10, F59C12.11, F59C12.9, F59C12.t3, F59H5.5, fau-1, fbxb-58, fbxb-85, fdx-2, fib-1,
fipr-17, frg-1, ftt-2, gsa-1, H41C03.3, hat-1, hex-3, hil-7, his-3, his-31, his-32, his-4, his-61, his-62, his-67, his-68, hrpr-1, hsp-1, hsp-110, hsp-60, hsp-90, hsr-9, icd-1, ida-1, ifet-1,
iff-2, ify-1, ile-2, ins-39, ints-4, K01G5.10, K02F2.11, K05C4.7, K07E3.2, K11H12.12, K11H12.13, K11H12.8, K11H3.11, K11H3.9, K11H3.t2, K12H4.5, kel-3, klp-13, larp-1, lem-2, lev-9, lhgd-1, lias-1, lin-36, lin-40,
lin-46, lin-53, lin-54, lin-9, linc-78, linc-91, lit-1, LLC1.120, lpd-7, M02F4.t1, M02F4.t2, M03C11.3, madd-3, madf-11, mdl-1, mdt-19, mex-1, mif-3, mir-229, mir-35, mir-353, mir-354, mir-36, mir-37, mir-38,
mir-39, mir-40, mir-41, mir-51, mir-52, mir-5549, mir-5595, mir-64, mir-65, mir-66, mnat-1, mom-1, mrck-1, mrpl-45, mrpl-49, mrps-28, mrps-7, mtcu-2, mtm-3, mut-15, mvb-12, nars-1, ndab-2, nduc-2, nduf-6,
ndx-6, nfx-1, nhl-2, nhr-255, nhr-47, nmat-2, nmy-1, nol-58, nra-2, nspc-17, nssp-22, ntl-11, ntl-2.1, nuo-1, nurf-1, ogt-1, otub-2, pab-1, pbrm-1, pbs-2, pcn-1, pdk-1, pdtf-1, pinn-1, plrg-1,
pmk-3, polh-1, pqbp-1.2, pqn-51, pqn-59, puf-9, R04A9.t1, R04D3.t2, R04E5.9, R106.6, R106.8, R10E11.10, R11.t1, R11.t2, R11.t3, R13A5.16, R144.16, R151.11, R151.12, R160.11, R186.3, R186.8, rab-11.1, rab-5, rab-7,
rabr-2, rabs-5, rbg-3, rfc-4, rfgp-2, rpl-10a, rpl-11.2, rpl-12, rpl-14, rpl-15, rpl-17, rpl-18, rpl-18A, rpl-22, rpl-23, rpl-24, rpl-28, rpl-29, rpl-3, rpl-30, rpl-32, rpl-35, rpl-36, rpl-36A, rpl-37.1,
rpl-37A, rpl-38, rpl-39, rpl-41.2, rpl-6, rpl-7, rpl-7A, rpl-8, rpl-9, rpn-3, rps-10, rps-11, rps-12, rps-13, rps-14, rps-15, rps-15A, rps-18, rps-19, rps-20, rps-24, rps-28, rps-29, rps-3A, rps-5,
rpsa-1, rrn-4.8, rsp-1, rsp-2, rsp-8, rsr-1, scc-2, sec-24.1, sec-61.A, sec-61.B, sec-61.G, ser-3, serp-1.1, set-16, set-21, set-26, ska-3, sls-1.9, sls-2.1, sls-2.2, sls-2.4, sls-2.8, snr-4, snt-2, spat-2,
spc-1, spcs-3, sqd-1, sre-23, sri-5, srpr-2.2, sup-6, swp-1, sygl-1, syx-5, T02E1.9, T03F7.14, T03F7.8, T04C12.22, T04G9.6, T05A12.3, T05A12.4, T05F1.11, T07H6.t2, T12A2.6, T13C5.6, T21B4.18, T21B4.t1, T26C11.10, T26C11.t1,
T27A8.8, T28B4.14, T28B4.t1, T28F4.1, taf-12, taf-4, tag-266, tag-267, tag-340, tasp-1, tba-2, thoc-7, tim-1, tos-1, trap-2, trap-3, tre-1, tsr-2, tub-2, twf-2, twk-4, twk-5, ubc-6, ubq-2, uggt-1,
unc-115, unc-16, unc-33, usp-4, vha-12, vha-8, vig-1, vps-32.1, VW02B12L.2, VW02B12L.t1, W01D2.3, W01D2.7, W01D2.9, W02H3.t1, W03C9.5, W03C9.9, W03G11.t1, W05B2.8, W06B11.7, W06B11.9, W06H8.12, W06H8.17, W06H8.6, W08E12.7, wip-1,
wrt-3, xbp-1, xnd-1, Y110A7A.24, Y110A7A.9, Y111B2A.12, Y111B2A.34, Y119D3B.12, Y17D7C.3, Y17G9B.5, Y22D7AL.10, Y24D9A.10, Y24D9A.7, Y24D9A.9, Y37A1B.332, Y37A1B.333, Y37A1B.335, Y37A1B.336, Y37A1B.337, Y38C1AA.16, Y38F2AR.16, Y39B6A.43, Y39B6A.70, Y39B6A.t9, Y39E4B.6,
Y41D4B.4, Y43F8B.2, Y43F8C.22, Y45G12B.2, Y48A6B.3, Y48B6A.21, Y48G8AL.17, Y48G8AL.18, Y51H4A.939, Y53G8AM.8, Y54G11A.2, Y55B1AR.2, Y57G11C.3, Y59A8B.37, Y59E1B.5, Y59E1B.t2, Y62F5A.14, Y62F5A.15, Y62F5A.16, Y71D11A.7, Y71F9AL.19, Y71F9AL.9, Y71F9AR.2, Y71H2AM.20, Y75B12B.16,
Y75B8A.23, Y7A5A.11, Y82E9BR.t1, Y94H6A.3, ZC504.10, ZC506.1, zfp-1, zfp-3, zip-4, ZK20.8, ZK20.9, ZK265.10, ZK678.11, ZK678.t1, ZK792.10, ZK899.10, ZK899.9, ZK899.t1, zwl-1

Factor: dpy-30 (Dosage compensation protein dpy-30)
